# hemolytic-uremic syndrome

Organism: Mus musculus
Source: Rat Genome Database disease ontology annotations
Evidence codes: IAGP association of genotype and phenotype; IEP expression pattern; IMP mutant phenotype; ISO sequence orthology

A kidney disease that is characterized by hemolytic anemia, thrombocytopenia, and renal failure caused by platelet thrombi in the microcirculation of the kidney and other organs.

Genes annotated directly (29):
- Il1a (interleukin 1 alpha): ISO from CTD PMID:15384034
- Dgke (diacylglycerol kinase, epsilon): ISO from ClinVar PMID:23274426
- Alb (albumin): ISO from CTD PMID:6734075
- Hp (haptoglobin): ISO PMID:6218601
- Prf1 (perforin 1 (pore forming protein)): ISO from ClinVar PMID:25741868
- Mbl2 (mannose-binding lectin (protein C) 2): treatment, ISO PMID:27378476
- Lpin2 (lipin 2): ISO from ClinVar PMID:17576681
- Tsen2 (tRNA splicing endonuclease subunit 2): ISO from ClinVar PMID:34964109
- Nqo1 (NAD(P)H dehydrogenase, quinone 1): ISO from CTD PMID:12588957
- Thbd (thrombomodulin): IMP PMID:22942429
- Cfb (complement factor B): ISO from ClinVar
- Cd46 (CD46 antigen, complement regulatory protein): ISO PMID:14615110; ISO PMID:16189652; ISO from ClinVar PMID:25741868 | susceptibility, ISO PMID:14566051
- Fos (Fos proto-oncogene, AP-1 transcription factor subunit): IEP PMID:15632024
- Il6 (interleukin 6): ISO from CTD PMID:15384034
- Ccl2 (C-C motif chemokine ligand 2): ISO PMID:10201001
- Il1rl1 (interleukin 1 receptor-like 1): severity, ISO PMID:30467800
- Slc35a2 (solute carrier family 35 (UDP-galactose transporter), member A2): ISO from ClinVar
- Pla2g7 (phospholipase A2, group VII (platelet-activating factor acetylhydrolase, plasma)): severity, ISO PMID:10873870
- Cfh (complement component factor h): IAGP from MouseDO; ISO PMID:14583443; ISO from ClinVar PMID:30595568
- Il1rn (interleukin 1 receptor antagonist): ISO PMID:12373296; ISO PMID:9802632
- Il1b (interleukin 1 beta): ISO from CTD PMID:15384034
- Tnf (tumor necrosis factor): ISO from CTD PMID:15384034
- Cd36 (CD36 molecule): ISO PMID:16197457
- Cfi (complement component factor i): ISO from ClinVar
- Epo (erythropoietin): ISO from CTD PMID:12053072
- Col4a5 (collagen, type IV, alpha 5): ISO from ClinVar PMID:11223851
- Plat (plasminogen activator, tissue): ISO PMID:11777999
- Ccl3 (C-C motif chemokine ligand 3): IMP PMID:17220320
- F2 (coagulation factor II): ISO PMID:9423793

Further genes annotated to more specific terms (18):
C2, Baat, Smarcal1, C3, Col4a4, Myh9, Adamts13, Gp1ba, Col4a3, Pla2r1, Lamb2, Cfhr1, Tmem67, Nphp4, C1galt1c1, Mmachc, C3ar1, Cfhr2

Identifier: DOID:12554
Synonyms: Gasser's syndrome; Gasser syndrome; haemolytic-uraemic syndrome; typical hemolytic uremic syndrome
Parent terms: is a syndrome; is a uremia; is a hemolytic anemia; is a Thrombotic Microangiopathies
Child terms with annotated genes: atypical hemolytic-uremic syndrome (24); Diarrhea prodrome + Hemolytic-Uremic Syndrome (1)
